Structure: maxilla
Species: Danio rerio
Database: Alliance of Genome Resources curated wild-type expression
Description: The dermal maxilla forms part of the upper jaw. It is first visible as a small dorsoventrally oriented rod of bone in the lateral region of the upper jaw. Through anterior ossification it becomes S-shaped, with its anteriormost tip directed medially (4.8 mm NL). The posteroventral end of the maxilla is connected to the dentary by a ligament. Maxillary teeth are absent in cypriniforms, but are present in other ostariophysans. Two barbels are present on the maxilla. The presence of two pairs of maxillary barbels is considered by Cavender and Coburn (1992) to be the primitive condition for the Cyprinidae.
Identifier: ZFA:0000270
Synonyms: maxillae
Parent terms: is a dermal bone; part of dermatocranium; part of palatoquadrate arch
Aspect: zebrafish anatomy

Genes expressed here (33):
- bmp2b (bone morphogenetic protein 2b): (Hatching:Long-pec, RNA in situ) PMID:22016187; (Pharyngula:Prim-25, RNA in situ) PMID:22016187; 1 more
- bmp4 (bone morphogenetic protein 4): (Pharyngula:Prim-25, RNA in situ) PMID:22016187; (Pharyngula:High-pec, RNA in situ) PMID:22016187
- bmper (BMP binding endothelial regulator): (Larval:Day 4, RNA in situ) PMID:19161246; (Hatching:Pec-fin, RNA in situ) PMID:19161246; 1 more
- col10a1a (collagen, type X, alpha 1a): (Larval:Day 6, RNA in situ) PMID:29216270; (Larval:Day 6, RNA in situ) PMID:31270539; 11 more
- col1a2 (collagen, type I, alpha 2): (Larval:Day 4, RNA in situ) PMID:19161246
- dlx1a (distal-less homeobox 1a): (Larval:Day 6, RNA in situ) PMID:16534783
- dlx2a (distal-less homeobox 2a): (Larval:Day 6, RNA in situ) PMID:16534783; (Larval:Day 4, RNA in situ) PMID:16534783; 2 more
- dlx2b (distal-less homeobox 2b): (Larval:Day 5, RNA in situ) PMID:16534783; (Larval:Day 4, RNA in situ) PMID:16534783
- dlx3b (distal-less homeobox 3b): (Larval:Day 5, RNA in situ) PMID:16534783; (Larval:Day 4, RNA in situ) PMID:16534783
- dlx4a (distal-less homeobox 4a): (Larval:Day 4, RNA in situ) PMID:16534783; (Larval:Day 6, RNA in situ) PMID:16534783; 2 more
- dlx5a (distal-less homeobox 5a): (Larval:Day 4, RNA in situ) PMID:16534783
- dlx6a (distal-less homeobox 6a): (Larval:Day 5, RNA in situ) PMID:16534783; (Larval:Day 4, RNA in situ) PMID:16534783
- fgf10a (fibroblast growth factor 10a): (Pharyngula:Prim-25, RNA in situ) PMID:22016187; (Pharyngula:High-pec, RNA in situ) PMID:22016187; 1 more
- fgf20a (fibroblast growth factor 20a): (Adult, RNA in situ) PMID:24261444
- fgf8a (fibroblast growth factor 8a): (Adult, RNA in situ) PMID:17448458
- gata3 (GATA binding protein 3): (Pharyngula:Prim-25, RNA in situ) PMID:39586481
- lhx6a (LIM homeobox 6a): (Pharyngula:High-pec, RNA in situ) PMID:22016187; (Hatching:Long-pec, RNA in situ) PMID:22016187
- msx1a (muscle segment homeobox 1a): (Pharyngula:High-pec, RNA in situ) PMID:22016187; (Hatching:Long-pec, RNA in situ) PMID:22016187
- nr2f1a (nuclear receptor subfamily 2, group F, member 1a): (Pharyngula:Prim-5, RNA in situ) PMID:29358039
- nr2f1b (nuclear receptor subfamily 2, group F, member 1b): (Pharyngula:Prim-5, RNA in situ) PMID:29358039
- nr2f2 (nuclear receptor subfamily 2, group F, member 2): (Pharyngula:Prim-5, RNA in situ) PMID:29358039
- nr2f5 (nuclear receptor subfamily 2, group F, member 5): (Pharyngula:Prim-5, RNA in situ) PMID:29358039
- osr1 (odd-skipped related transcription factor 1): (Pharyngula:High-pec, RNA in situ) PMID:22016187; (Hatching:Long-pec, RNA in situ) PMID:22016187
- pax9 (paired box 9): (Pharyngula:High-pec, RNA in situ) PMID:22016187; (Hatching:Long-pec, RNA in situ) PMID:22016187; 1 more
- runx2a (RUNX family transcription factor 2a): (Larval:Day 5, RNA in situ) PMID:19161246; (Hatching:Pec-fin, RNA in situ) PMID:24040141; 6 more
- sox9a (SRY-box transcription factor 9a): (Pharyngula:Prim-25, RNA in situ) PMID:29358039; (Pharyngula:Prim-25, RNA in situ) PMID:22016187
- sp7 (Sp7 transcription factor): (Larval:Protruding-mouth, RNA in situ) PMID:22761277; (Larval:Protruding-mouth, RNA in situ) PMID:19161246; 3 more
- sparc (secreted protein, acidic, cysteine-rich (osteonectin)): (Larval:Day 4, RNA in situ) PMID:19161246; (Larval:Day 5, RNA in situ) PMID:19161246
- tbx22 (T-box transcription factor 22): (Hatching:Long-pec, RNA in situ) PMID:22016187; (Pharyngula:High-pec, RNA in situ) PMID:22016187; 1 more
- tcf7 (transcription factor 7): (Larval:Day 4, RNA in situ) PMID:19161246; (Larval:Protruding-mouth, RNA in situ) PMID:19161246
- tgfb2 (transforming growth factor, beta 2): (Hatching:Long-pec, RNA in situ) PMID:22016187; (Pharyngula:High-pec, RNA in situ) PMID:22016187; 1 more
- tgfb3 (transforming growth factor, beta 3): (Pharyngula:High-pec, RNA in situ) PMID:22016187; (Hatching:Long-pec, RNA in situ) PMID:22016187; 1 more
- tgfbi (transforming growth factor, beta-induced): (Hatching:Long-pec, RNA in situ) PMID:19097068
